Organism: Homo sapiens
Source: ChEA3 tissue library, fibroblast
Content: genes co-expressed with the factor in samples of this tissue

Co-expressed genes (300):
MX2, IFIT1, IFIH1, TNFSF10, OAS1, ISG15, RIGI, GBP4, TAP1, MX1, BATF2, IFI35, GBP1, CMPK2, IFIT3, AC092578.1, HERC5, IRF7, GMPR, LAP3, ISG20, PLSCR1, SECTM1, HERC6, EPSTI1,
WARS1, SAMD9L, IFIT1B, HES4, RP11-347H15.1, USP18, OAS2, PLAAT2, THEMIS2, IFIT2, IL15RA, IFI44, IDO1, PARP12, RP11-408E1.1, OAS3, IL4I1, IFITM1, HLA-F, MRPS21P1, APOL2, SHFL, PGGT1BP2, HLA-P, OASL,
COTL1P2, SLC15A3, SAMHD1, HELZ2, SOCS1, TAP2, BTC, RSAD2, DTX3L, CTD-3116E22.6, CARINH, SAMD9, IFI6, CCL8, PSMB9, UBE2L6, LGALS9, TYMP, UNC93B1, ACTG1P12, PARP14, GLULP3, PSMB8, TRBVA, PPIAP30,
RP11-361A23.2, RBMS2P1, DDX60, BST2, AC090625.1, PLAAT4, RP11-332P22.2, TRIM21, CTD-2509G16.1, CTD-2022H16.3, ARL2BPP8, CDC42P2, RTP4, HLA-T, HLA-E, LY6E, APOL3, ZNFX1, GLRXP1, CDV3P1, DDX60L, ZMYND15, ASS1P5, TRIM25, PRKD2,
YWHAZP5, ACTG1P4, GBP7, AC007899.3, IFITM3, MYD88, HMGB3P22, CIMAP1B, ACTBP2, CXCL11, DHX58, RP5-1132H15.2, EIF4A1P1, UNC93B4, CFL1P2, HLA-W, PSMB10, RP3-508D13.1, IFI16, RP11-697E2.7, CTSS, AC139143.2, CHCHD2P3, RP11-6B6.3, APOL6,
IFI30, PLEKHA4, RP11-344N17.11, RPL18AP14, AP000361.2, RP11-1E11.2, LGALS3BP, ASPHD2, NMI, ACTG1P24, PML, RPL7L1P11, TDRD7, HIGD1AP1, B2M, NPM1P30, CCL3, RAB1C, IFIT6P, SLC25A51P2, CTSLP8, NEURL3, RP11-510I6.2, RPL7L1P13, TLR3,
RP11-481K9.4, APOL1, IFITM4P, AC002519.6, RP4-781L3.1, EIF1P6, TRAFD1, RNF149, DUTP5, TMEM140, IRF1, CTD-2128F4.1, RPL35AP26, RP11-453O22.1, NUTF2P3, S100A11P2, AC105399.2, DSTNP4, RPS3AP6, GSDMD, AKIRIN1P2, STAT1, GLYAT, EIF5AP4, TRIM14,
CCL3L3, IFNB1, HMGB3P32, GEM, WDSUB1, ELF1, RBCK1, RPS10P2, RP11-342F17.2, IFI27, NCOA7, IRF9, IFNL1, C11orf96, CEBPB, HLA-H, LYSMD2, RP3-423B22.5, RP4-738P11.3, CHTF8P1, KIAA0040, PSME1, CASP7, ALDOAP2, HMGA1P3,
NOD2, XAF1, GBP2, YES1P1, RPL31P28, RP11-63A23.2, OPTN, CXCL10, RPS2P39, GJA1P1, ARID5A, GXYLT1P2, HLA-G, MAP1LC3A, CCL3L1, RAB2A, HNRNPA1P62, CTSO, CTD-2213F21.1, AC091654.7, APOBEC3F, TMC5, RP11-14I17.1, SLC67A1, ERP44,
ITM2B, GBP3, TREX1, LAPTM4BP1, RASGEF1C, BATF3, RPL31P59, GAPDHP48, UNC93B2, GNG5, SP100, ARF4, CTD-2073O6.1, GRN, UBA52P3, DLL1, FCGRT, CCL4L2, RP11-313M3.1, CYCSP22, MYL6P3, HLA-J, RPL7P1, SERPING1, PAIP2,
SIGIRR, JOSD2, IRF2, PARP9, CD164, TMSB4XP4, RP3-461F17.2, AC093107.7, CPQ, HNRNPA1P52, APOBEC3G, KRT10, CTB-88F18.2, COMT, ATF3, DEDD2, STING1, RP11-396M11.1, HEXB, ATP1B3P1, RP11-589C21.2, CST3, CHCHD2P7, CLIC4P1, KYAT3,
RAC1P3, RP11-496H15.2, RP11-96O20.4, AC007568.1, PMAIP1, LAPTM4A, CCL2, TSKU, TGFB3, ERLEC1, CTD-2518G19.1, RP11-756G12.1, XIRP1, SNRPEP6, RPL27AP5, DNAJA1P3, RPS11P7, MTRNR2L7, GAPDHP14, RIPK1, SP110, PPIAP6, CTBS, ACTG1P10, EHD4

Transcription factor: ETV7 (ETS variant transcription factor 7)
